# Mural cells, Intestine

Organism: Mus musculus
Source: singleCellBase
Tissue: Intestine

Markers, PMID 32796823 (2):
- Ptp4a3 (protein tyrosine phosphatase 4a3)
- Vtn (vitronectin)

Papers: Distinct fibroblast subsets regulate lacteal integrity through YAP/TAZ-induced VEGF-C in intestinal villi
